Organism: Homo sapiens
Source: miEAA, NPInter mature

microRNAs (1):
- hsa-miR-155-3p

microRNA set: C2orf18
